Lampris guttatus: curated Gene Ontology annotations
Source: UniProt-GOA
Evidence codes: ISS sequence or structural similarity

mitochondrial inner membrane (cellular component, GO:0005743)
- mt-cyb (Cytochrome b): located in, ISS
